Relations of Homo sapiens PAAF1 in MSigDB transcription factor motif sets, through Pathway Commons

PAAF1 has its expression controlled by SP1.